# protein localization to site of double-strand break

Organism: Xenopus laevis
Source: Gene Ontology annotations
Aspect: biological process
Evidence codes: ISS sequence or structural similarity

Any process in which a protein is transported to, or maintained at, a region of a chromosome at which a DNA double-strand break has occurred.

Genes annotated directly (1):
- nbn.L (nibrin L homeolog): acts upstream of or within, ISS

Identifier: GO:1990166
Synonyms: protein localisation to site of double-strand break; protein localization to double-strand break site; protein localization to site of DSB
Parent terms: is a protein localization to chromosome
